Organism: Rattus norvegicus
Source: Rat Genome Database disease ontology annotations
Evidence codes: ISO sequence orthology

Genes annotated directly (3):
- Tnnt3 (troponin T3, fast skeletal type): ISO from ClinVar PMID:25741868
- Myh3 (myosin heavy chain 3): ISO from ClinVar PMID:16642020
- Tnni2 (troponin I2, fast skeletal type): ISO from OMIM; ISO from ClinVar PMID:12592607

Disease: distal arthrogryposis type 2B1
A distal arthrogryposis type 2B that has material basis in heterozygous mutation in the TNNI2 gene on chromosome 11p15.5.
Identifier: DOID:0111600
Synonyms: DA2B1; TNNI2-related condition
Parent terms: is a autosomal dominant disease; is a distal arthrogryposis type 2B
